endothelial cell migration (GO:0043542)
Mus musculus, miEAA, GO Annotations indirect mature

microRNAs (138):
mmu-miR-223-3p, mmu-miR-195a-5p, mmu-miR-1968-5p, mmu-miR-136-5p, mmu-miR-466k, mmu-miR-322-5p, mmu-miR-20b-5p, mmu-miR-10b-5p, mmu-miR-3097-3p, mmu-miR-24-3p, mmu-miR-3961, mmu-miR-126a-3p, mmu-miR-466f-5p, mmu-miR-344d-3p, mmu-miR-466j, mmu-miR-568, mmu-miR-3475-3p, mmu-miR-152-3p, mmu-miR-1947-5p, mmu-miR-466i-5p, mmu-miR-5133, mmu-miR-301b-3p, mmu-miR-363-5p, mmu-miR-425-5p, mmu-miR-133a-3p,
mmu-miR-1907, mmu-miR-206-3p, mmu-miR-466h-5p, mmu-miR-546, mmu-miR-466l-5p, mmu-miR-761, mmu-miR-335-3p, mmu-miR-26b-5p, mmu-miR-298-5p, mmu-miR-1298-5p, mmu-miR-19a-3p, mmu-miR-1190, mmu-miR-101a-3p, mmu-miR-5119, mmu-miR-696, mmu-miR-486b-5p, mmu-miR-450b-5p, mmu-miR-5135, mmu-miR-339-5p, mmu-miR-3089-5p, mmu-miR-1906, mmu-miR-3066-5p, mmu-miR-7a-5p, mmu-miR-490-5p, mmu-miR-217-5p,
mmu-miR-155-5p, mmu-miR-365-3p, mmu-miR-669h-5p, mmu-miR-15a-5p, mmu-miR-146a-5p, mmu-miR-674-5p, mmu-miR-369-3p, mmu-miR-301a-3p, mmu-miR-124-3p, mmu-miR-687, mmu-miR-134-5p, mmu-miR-7b-5p, mmu-miR-3969, mmu-miR-5046, mmu-miR-148a-3p, mmu-miR-494-3p, mmu-miR-539-3p, mmu-miR-140-5p, mmu-miR-31-5p, mmu-miR-466f-3p, mmu-miR-23a-5p, mmu-miR-205-5p, mmu-miR-21a-5p, mmu-miR-16-5p, mmu-miR-3071-5p,
mmu-miR-486a-5p, mmu-miR-3082-5p, mmu-miR-1199-5p, mmu-miR-1195, mmu-miR-15b-5p, mmu-miR-3966, mmu-miR-466g, mmu-miR-712-5p, mmu-miR-665-3p, mmu-miR-340-5p, mmu-miR-876-5p, mmu-miR-190a-5p, mmu-miR-17-3p, mmu-miR-344e-3p, mmu-miR-19b-3p, mmu-miR-18a-5p, mmu-miR-3473a, mmu-miR-144-3p, mmu-miR-434-3p, mmu-miR-706, mmu-miR-10a-5p, mmu-miR-93-5p, mmu-miR-106a-5p, mmu-miR-3473d, mmu-miR-466d-5p,
mmu-miR-9-5p, mmu-miR-466i-3p, mmu-miR-329-3p, mmu-miR-453, mmu-miR-381-3p, mmu-miR-101b-3p, mmu-miR-669m-5p, mmu-miR-717, mmu-miR-122-5p, mmu-miR-20a-5p, mmu-miR-804, mmu-miR-29b-3p, mmu-miR-362-3p, mmu-miR-200a-3p, mmu-miR-709, mmu-let-7b-5p, mmu-miR-150-5p, mmu-miR-26a-5p, mmu-miR-214-3p, mmu-miR-499-5p, mmu-miR-3079-3p, mmu-miR-541-5p, mmu-miR-410-3p, mmu-miR-3105-5p, mmu-miR-374b-5p,
mmu-miR-5114, mmu-miR-497a-5p, mmu-miR-139-5p, mmu-miR-129-5p, mmu-miR-466m-5p, mmu-miR-883a-5p, mmu-miR-17-5p, mmu-miR-324-3p, mmu-miR-532-3p, mmu-miR-216a-5p, mmu-miR-297a-5p, mmu-miR-582-5p, mmu-miR-466q
